Organism: Candida albicans SC5314
Source: Gene Ontology annotations
Aspect: molecular function
Evidence codes: IDA direct assay; IEA electronic annotation; ISA sequence alignment

Genes annotated directly (3):
- OGG1 (8-oxoguanine glycosylase): enables, ISA PMID:18667577
- NTG1 (bifunctional N-glycosylase/AP lyase): enables, IEA
- FPG1 (Fpg1p): enables, IDA PMID:19217358

GO term: oxidized purine nucleobase lesion DNA N-glycosylase activity
Catalysis of the removal of oxidized purine bases by cleaving the N-C1' glycosidic bond between the oxidized purine and the deoxyribose sugar. The reaction involves the formation of a covalent enzyme-substrate intermediate. Release of the enzyme and free base by a beta-elimination or a beta, gamma-elimination mechanism results in the cleavage of the DNA backbone 3' of the apurinic (AP) site.
Identifier: GO:0008534
Synonyms: oxidized purine base lesion DNA N-glycosylase activity
Parent terms: is a oxidized base lesion DNA N-glycosylase activity
Child terms with annotated genes: 8-oxo-7,8-dihydroguanine DNA N-glycosylase activity (2)
